WAY-270252
Homo sapiens, Probes & Drugs

Targets (20):
- GABRD (gamma-aminobutyric acid type A receptor subunit delta): biochemical pActivity 7.17
- GABRA3 (gamma-aminobutyric acid type A receptor subunit alpha3): biochemical pActivity 7.17
- GABRB2 (gamma-aminobutyric acid type A receptor subunit beta2): biochemical pActivity 7.17
- GABRA6 (gamma-aminobutyric acid type A receptor subunit alpha6): biochemical pActivity 7.17
- GABRE (gamma-aminobutyric acid type A receptor subunit epsilon): biochemical pActivity 7.17
- GABRB3 (gamma-aminobutyric acid type A receptor subunit beta3): biochemical pActivity 7.17
- GABRG3 (gamma-aminobutyric acid type A receptor subunit gamma3): biochemical pActivity 7.17
- POLB (DNA polymerase beta): biochemical pActivity 4.0
- GABRA2 (gamma-aminobutyric acid type A receptor subunit alpha2): biochemical pActivity 7.17
- GABRA4 (gamma-aminobutyric acid type A receptor subunit alpha4): biochemical pActivity 7.17
- MEN1 (menin 1): biochemical pActivity 4.55
- GABRG1 (gamma-aminobutyric acid type A receptor subunit gamma1): biochemical pActivity 7.17
- GABRG2 (gamma-aminobutyric acid type A receptor subunit gamma2): biochemical pActivity 7.17
- GABRA1 (gamma-aminobutyric acid type A receptor subunit alpha1): biochemical pActivity 7.17
- GABRQ (gamma-aminobutyric acid type A receptor subunit theta): biochemical pActivity 7.17
- GABRA5 (gamma-aminobutyric acid type A receptor subunit alpha5): biochemical pActivity 7.17
- GABRP (gamma-aminobutyric acid type A receptor subunit pi): biochemical pActivity 7.17
- AMPC: biochemical pActivity 6.2
- KMT2A (lysine methyltransferase 2A): biochemical pActivity 4.55
- GABRB1 (gamma-aminobutyric acid type A receptor subunit beta1): biochemical pActivity 7.17
